D-cycloserine
Homo sapiens, DSigDB

Evidence: approved drug, PubChem bioassay activity

Targets (1):
- HIF1A (hypoxia inducible factor 1 subunit alpha): Potency 1.5849 uM
